regulation of neuroblast proliferation
Xenopus tropicalis, Gene Ontology annotations

Any process that modulates the frequency, rate or extent of neuroblast proliferation.

Identifier: GO:1902692
Parent terms: is a regulation of neural precursor cell proliferation
Regulates: regulates neuroblast proliferation
Child terms with annotated genes: positive regulation of neuroblast proliferation (1)
Aspect: biological process
Evidence codes: IBA biological aspect of ancestor

Genes annotated directly (2):
- LOC116408210 (chemokine-like protein TAFA-1): involved in, IBA
- tafa1 (TAFA chemokine like family member 1): involved in, IBA

Further genes annotated to more specific terms (1):
dct
